Gene set: auditory system disease
Species: Homo sapiens
Database: Harmonizome dataset DISEASES Text-mining Gene-Disease Association Evidence Scores
Set type: disease
Association: gene-disease associations from automated text-mining of biomedical literature
Measurement: association by text-mining

Genes (1189):
GJB2, SLC26A4, GJB6, TMC1, COCH, GJB3, MYO7A, OTOF, MYO15A, POU3F4, KCNQ4, TECTA, TMPRSS3, CDH23, UCN, A1BG, USH1C, WFS1, COL4A5, MYH14, PJVK, FOXI1, TMPRSS4, GSDME, POU4F3,
COL11A2, PCDH15, BSND, TMIE, COL11A2P1, KCNJ10, MYH9, PATE1, ATP6V1B1, HTRA3, STRC, STRCP1, USH2A, MYO6, ATP6V0A4, SLC19A2, CLDN14, CD79A, RPS19, SLC26A5, PDZD11, TECTB, OTOG, TPRN, ATOH1,
WHRN, MRPS12, EYA4, GRXCR1, GIPC3, SOX10, PAX3, LHFPL5, SLC52A3, GJC3, MUC5B, COL4A4, PLS1, SLC17A8, KCNE1, CRLF1, MYO3A, PRPS1, MYO1A, COL4A3, GPSM2, ALMS1, IL1B, NOTCH1, TNF,
GATA3, USH1G, TIMM8A, TRIOBP, KCNJ16, GJB4, LOXHD1, FBXO11, TRMU, EDNRB, HTR3A, NDP, ESPN, MARVELD2, HSPA4, OTOA, MYO1C, MITF, MYO1F, COL11A1, ILDR1, SLC26A2, CATSPER2, TLR2, BDNF,
DNAH8, CLCNKB, PPP1R18, CHD7, IL1A, KCNQ1, MCAT, SALL1, ADGRV1, SMCP, MTO1, PTPRQ, NTF3, FGF7, AQP2, CRYM, ALB, PGRMC1, UBR1, DIAPH1, MYO1E, COL1A1, ELMOD3, GTPBP3, PRTN3,
CEMIP, LYZ, TLR4, CD4, COPB1, CKAP2, HAS1, MUC19, ZAN, LTF, CXCL8, DEFB123, TSPEAR, GK2, EDN3, CLRN1, GJA1, TBC1D24, CIB2, ZNF57, ACTG1, NLRP3, KRT10, AVP, BARHL1,
UBIAD1, AQP6, DCANP1, TAC1, PDZK1IP1, ELP1, IL1RN, TNFRSF11B, HSF4, MPO, DEFB103B, ESRRB, SLC26A3, GPR139, DGCR2, CRP, SLITRK6, KRT16, CEMIP2, SERGEF, KSR1, PDZD7, COL4A6, PRKAR1A, RELN,
PTPRJ, PTPN11, PCNA, NEUROD1, AQP5, BMP2, IVL, SPRR1B, CD19, HYLS1, DYNC2LI1, TMC3, ZFAND5, EEF1AKMT1, MIR96, PEX19, BTK, IL6, MSRB3, PAX2, OTOS, KRT4, RAB8B, CLCNKA, AQP7,
EMG1, COL9A1, LIG3, ICAM1, ALPG, HASPIN, PPP2R2D, ALPP, ALPL, PPBPP1, MYO9A, GJB5, MAP2K3, TAF7L, NF2, DEFB4A, C1S, UBE3B, TGFB1, MUC2, CISD2, TRIM71, FN1, FGF3, GJD4,
MS4A2, OTOP1, APPL1, AK2, MUC12, LGALS8, COX19, SLC52A1, HHLA1, CAPN14, SERAC1, NOG, MMP9, CAT, COL2A1, HOXA1, TMPRSS5, ATP2B2, FGFR3, SCNN1A, BMP4, NARS1, TICRR, CFP, CFAP410,
PDSS1, TMC2, C1R, TTLL1, SOD2, DSPP, GRHL2, TMEM164, MUC20, HMX3, ACP3, PGM2, RAB40AL, PER1, MMP2, POMC, DEFB1, FGFR2, QSOX2, MUC4, JUN, MUC15, SIX1, MIR183, SLC12A2,
NEUROG1, FOS, CRYL1, BMP5, CA4, DYNC2H1, SYT14, BMP3, RPL38, SHF, PHEX, OSTF1, POLG, GSK3B, INTS11, HRH1, CALM3, CALM2, CEP250, SNAI2, BCAP31, DEFB103A, CALM1, SUN1, TUBE1,
C3, HLA-A, ERAS, SLC26A6, OPA3, CHST15, KCNJ1, FLNA, TIMM9, NXT2, AQP3, RTL9, AMER1, IGF1, ACTB, FAM3D, S100A7A, MYD88, IDS, INSC, TBX4, HAX1, FLG, PTGDS, LHFPL3,
ATP12A, ATP4A, NCOA1, INS, TNFRSF1B, LRRC18, CEACAM16, C1QA, CCDC50, CLPP, IARS2, SLC4A1, CLDN9, CLEC3A, HSD17B4, ZNF664, TPO, ARFRP1, CLEC2B, NXPH4, NR2F6, NBEAL1, BEGAIN, MBL2, DNAH11,
FAM3C, F5, TSPO, POLR1C, DHH, KRT13, SLC37A1, COX10, HGF, CTSB, MTHFR, CLEC10A, BET1, DLX5, RNASE3, CRYGN, MUC13, OSGIN2, HSPA4L, HMX2, EYA1, TBL1Y, OPA1, FAM3A, SLC4A11,
DNAH1, IL1R2, SPPL2C, FGFR1, NR1D1, CTBP2, SLC29A3, CYB5B, TF, SYT3, F2, SELL, PRKCH, PDE9A, COL1A2, FGF17, AMMECR1, OTX1, ASPSCR1, CACNA1F, SLC25A21, DYNC1LI1, NID1, PEX6, HMGA2,
TBX1, TNC, EFS, MAPK14, CDCA7, PDP1, TIMM8B, BCS1L, MIF, MYH15, SRRM2, EGFR, IP6K1, HTR1A, LIPT1, IARS1, TUFM, AQP4, MAP2K2, CLPX, BIN2, P2RX2, LORICRIN, LRP2, BRI3,
MPZ, ATP8A2, TFB1M, ARHGAP17, MYOF, COQ6, KANSL1, KPTN, NFKBIA, DCBLD2, ZFHX4, CALCA, KCNE3, VSX1, TLR9, PFKL, CD68, EMILIN2, GJB1, PTPRN2, CCDC40, KCNJ14, LAP3, MRI1, MIB1,
BMP8A, SEMA4C, COBLL1, SLC43A2, SLC26A8, ALG12, CYLD, FGF1, GTF2H2, RNASEH2B, MKLN1, GFI1, SLC12A1, LHX3, EREG, KRT14, HLA-C, ADD3, SHOX, ODF2, SLC5A5, TACR1, GIPC2, TP53, RAB33A,
ITGA2, ELANE, FTH1, TG, GUCY2F, AQP1, FLRT3, C4A, SOX2, DPP7, OCM2, LGI2, SLC12A3, SEM1, CD69, CD46, CIB1, MMP3, CCDC39, MAP3K7, FSHB, PPY, HPN, TBX2, CASP3,
COX17, MARK3, URI1, GALNT14, MRPL12, SPEF2, TAOK1, A4GALT, OCM, NES, TLR5, MMP11, EARS2, TLR10, PLG, PSMC3IP, SUMF2, S100A7, OXGR1, PTGFR, NAPEPLD, MUC1, TIMM22, SLC26A7, ARID1B,
TCERG1L, FTL, PTPRM, CBLN1, NFRKB, ANO10, IP6K2, PDE8A, CHCHD4, IL17RD, QRSL1, GPX1, RAB12, SGSM3, TPCN2, ID1, NDUFS3, NDUFS7, FNDC3A, MMP1, IFT122, BTD, ITGAL, ADARB1, GDNF,
LRRTM1, WIPF2, KCNE5, PTER, GUCA2B, GH2, CHSY1, BTC, CDH19, RPS6KA6, MUC7, CALB1, ATP11A, IGLV6-57, IGBP1, COX15, MGP, GLA, CD248, DNAH5, BTF3, FGF2, GPX5, PTH, KLF10,
TJP2, TRPV4, HINT1, CD40LG, GPX4, ATE1, C5AR1, RD3, AHSA1, PLCE1, KCNJ9, AK7, AREG, SCO2, S100A12, MAPK8, UBASH3A, CA2, TUB, SLC19A1, ADAMTS15, ABHD12, SERPINB6, CRYBA2, SEMG1,
KRT5, CDIP1, MAP2K1, FETUB, AMBP, BMPER, TIMP1, SLC26A9, RGS19, MECOM, SH3RF1, HSH2D, MGAM, TGIF1, PCARE, SLC30A5, SPAG6, NUDT9, OTOP3, ZNRF4, FCGR2A, PROKR2, LY75, MCPH1, GSDMA,
KCNJ4, NANS, DIAPH3, RDX, TTL, OTOP2, FGF12, ATP6V0A2, CA13, ADAR, COX11, SLC7A5, MYCL, PRDM5, CCL20, DOCK5, FHL2, FCGR1BP, BAZ1B, ITGA8, DOCK2, EXTL3, RET, MUC17, NCS1,
FBXW2, FBXO2, KCNJ13, TRIM37, TES, TOMM20, PDE8B, EPB41, BTG3, UNK, OR4F29, KMT2A, HAND1, FEV, CLDN2, CCL8, ACRV1, NBPF10, EN1, SNRNP40, TNIP1, HEY2, PRSS21, RGS5, CLDN6,
SP3, OMG, NEDD4L, NTRK1, HSPA1B, TLR8, KCNJ5, KCNJ8, GREM2, CASP14, PDE10A, P2RY2, TGFA, DFFB, SLC71A1, KRT1, KCNA1, SLC50A1, KCNJ2, CD99, PIDD1, EPRS1, CYGB, OXTR, MMP25,
MT2A, CLDN11, DLL1, CTDSP2, SERPINB4, CCL13, PER2, S100A1, PSMD10, EML1, S100A8, KALRN, NFKB1, FZD10, SIK1, IRF7, DOCK8, CD22, PNOC, MON1A, SLC25A16, HM13, SLC25A6, SLC1A3, REN,
ADD1, CCR2, LCK, HSPA1A, SGK1, ARHGEF1, CTNS, RNASE2, TNFAIP3, OR10K1, KIR2DL3, OPRD1, BCL6, ICAM2, SHANK2, GNAZ, HLA-DPB1, CNOT2, KRT8, HIF1A, KIR2DL1, PRDX2, MLN, LRP5, PARK7,
SPP1, CSN1S1, GSTT2, GSTT2B, CLEC3B, FRZB, CD38, PCBD1, DYNLT1, TBPL1, NPPA, SLPI, DIO3, TAS2R38, ACKR5, PDE4D, RHOA, BMPR1B, FUT2, TFF1, TREM1, PTGER4, GJA3, MORF4, MKI67,
CD40, VEZF1, LARS1, IL7, SERPINA1, MMUT, S100B, ANK3, OAT, CASP7, PIK3R3, MMP14, CLDN4, PRDX5, SULT2B1, MYC, GC, ABO, HLA-DRB4, HSD11B1, EGR3, SMAD6, PMEL, IL7R, HLA-DRB5,
DIO2, SPAG11B, ITGA4, FABP9, PLCG1, EHF, VIP, MED12, FMN1, SH3PXD2B, KIF7, AGPS, CASR, CD163, SRPX2, TLR1, PRAMEF10, FGF9, IFNGR1, NDUFB9, MATN3, PDCD4, BLOC1S4, MUC16, PDLIM1,
ASPN, CFHR1, LGALS3, FUS, NID2, DOCK1, DARS2, PRAMEF12, UNC119, SBDS, PTGDR2, HS6ST1, C11orf40, CBS, LGALS7B, CAMK2B, LTO1, NDUFS4, EYA2, HARS1, PPP2R2A, CD84, BMP10, HSP90B1, ERCC2,
CTSL, MYO5B, MARK2, ARSD, GAPDH, KRT6B, FGF13, MAP3K13, MLANA, PPFIA1, CHM, KCNJ12, ENSA, HDC, FGF10, VPS13B, TYMP, SUCLA2, BPI, KRTAP1-1, KRTAP1-3, FOXN1, GAST, CABIN1, SERPINA9,
TK2, SRM, PRF1, ERCC5, DCAF17, CKMT1A, EFTUD2, LHX1, SECISBP2, MYH2, NGF, SALL2, NOP56, TSPAN16, PVALB, FRY, FGF6, LGALS4, TARBP2, GPR162, CCL2, GK, EHMT1, SOX8, DHRS2,
TAMALIN, IGLV9-49, NT5C, TTPA, DLX6, HEXB, VEGFA, CD151, IGFALS, SLC17A7, FOXF2, RUNX2, C19orf12, CKMT1B, SARS1, ZBTB7A, NOD1, BMPR1A, THBD, PROK2, GALP, PLAU, CTSK, BMP6, CD2BP2,
GYG1, RPTOR, AP2B1, MBD1, STAT3, FAIM2, PHLPP1, RBM10, FBXO17, PGK1, CDKN1C, SMAD2, ANXA2, PGM1, VPS33B, HMX1, SLC19A3, CDK5RAP2, CLDN10, HSPA9, CD28, BCL10, CNR1, BMP8B, CNR2,
ACACB, MAP3K12, RP2, GNB1L, KNG1, DNAJB1, PTPRC, DHRS9, FZD6, PROS1, CELF2, AP1M2, DAND5, HES5, NSMF, ADSL, ACSL4, COQ2, EGR2, TBX22, DDIT3, TPPP, GZMK, C4B, CRMP1,
CCL4, CCL23, HP, CD226, CAMP, CHN1, ZNF469, SCO1, DNAI1, CEACAM1, TNFSF11, KCNG1, POU2F1, CALB2, GAB1, GFI1B, HPR, CA10, IL10, LGALS1, MAPK11, AP2M1, FZD9, RAC2, SFTPA2,
TPRG1L, PERP, COL9A3, IKBKB, KEL, DENND2B, ATP2A2, FOXE1, FOLR1, ANXA1, FASLG, FAT1, PCLAF, NTS, ARL2, CETP, PHKB, GNB1, TSKU, CRYBB3, TFAP2A, TFF2, PRDX6, OCA2, PANX2,
VAMP1, FAM3B, DOCK4, DEFA3, OPRM1, WARS1, F11R, ALAD, DNAH14, DNAH12, GBA2, NCR3, SERPINB3, TNFRSF14, UST, BLTP1, CCK, CRYBA4, CRYBA1, TFAM, SLC17A5, PDGFRB, TFF3, TMSB10, NOS3,
THRB, PRMT2, BDP1, FMR1, KCNK6, PTPRS, FGF19, TMEM54, GRIA3, VANGL2, FOXD3, CSTA, PTEN, ABCG1, ACOT13, BCR, CTSH, CCL27, GIPC1, TCN1, RAD17, DST, XDH, CALCR, GPD1L,
PRKN, DNAH9, SCN3A, B4GALNT2, SLC6A7, CMA1, ST6GALNAC1, WNK1, MCM8, LAMC2, C1QBP, AGT, ARSH, PTHLH, PAX8, DYSF, GJC1, CRYBB1, NOD2, STAT2, CACNA1A, DYNC1H1, HBA2, DNM2, ALOX12,
RAB27A, MIR21, HSD11B2, HSPA8, S100A9, ENPEP, LCN2, RNF43, SPEN, CORIN, NR3C2, NT5C1A, BIRC2, VCAM1, SUCLG1, ZBTB32, DNASE1, HPX, GDF2, IL1RAP, MAPK1, HLA-DQB3, BID, DPEP1, XPC,
EPHA4, GAL, CDH1, PRPS2, ABCC8, CTBS, CLCN7, SMPD1, XPA, BBS10, CFB, JAG1, ITGB3, PGM3, TFRC, CNTN4, PCP2, FGF5, CSNK2A1, DUOX1, S1PR5, PTPN22, GAD1, CHD4, ADGRL4,
MDH2, FOXC1, SPRY4, TCF21, PCNT, PI3, ADK, HSP90AA1, CTTN, AGAP2, GYPC, PER3, DCX, HBA1, MAP4, TRPC5, NTM, CCL7, ALOX5, MMP23B, TXN, AIFM1, CD59, CLEC2A, MDH1,
FBL, SEMA3F, DUOX2, PIGN, CTSS, CFAP74, MMP8, AKT1, CSF2, BMPR2, SPDEF, BCAM, MEF2D, NDRG1
